RNA mislocalized to cytoplasm during vegetative growth
Schizosaccharomyces pombe, PomBase single-locus phenotype annotations

A cell phenotype observed in the vegetative growth phase of the life cycle in which an RNA that is not normally found in the cytoplasm is observed there.

Identifier: FYPO:0006862
Synonyms: ectopic RNA localization to cytoplasm during vegetative growth; RNA mislocalised to cytoplasm during vegetative growth
Parent terms: is a protein mislocalized to cytoplasm during vegetative growth; is a mislocalized RNA during vegetative growth

Genes whose perturbation gives this phenotype (2):
- mmi1 (YTH family RNA-binding protein Mmi1): mmi1-ts3 (unknown, Not assayed or wild type, quantitative PCR) PMID:29424342; mmi1-deltaSID (unknown, Not assayed or wild type, quantitative PCR) PMID:29424342
- erh1 (protein erh1): erh1delta (deletion, quantitative PCR) PMID:29424342
